# positive regulation of isopentenyl diphosphate biosynthetic process, mevalonate pathway

Organism: Arabidopsis thaliana
Source: Gene Ontology annotations
Aspect: biological process
Evidence codes: IMP mutant phenotype

Any process that activates or increases the frequency, rate or extent of isopentenyl diphosphate biosynthetic process, mevalonate pathway.

Genes annotated directly (1):
- CER9 (RING/U-box superfamily protein): acts upstream of or within, IMP PMID:23404890

Identifier: GO:1900486
Synonyms: activation of Ac-MVA pathway; activation of acetate-mevalonate pathway; activation of isopentenyl diphosphate anabolism, mevalonate pathway; activation of isopentenyl diphosphate formation, mevalonate pathway; activation of isopentenyl diphosphate synthesis, mevalonate pathway; positive regulation of Ac-MVA pathway
Parent terms: is a positive regulation of small molecule metabolic process; is a positive regulation of phospholipid biosynthetic process; is a regulation of isopentenyl diphosphate biosynthetic process, mevalonate pathway
Regulates: positively regulates isopentenyl diphosphate biosynthetic process, mevalonate pathway
